# RECOMBINANT INTERFERON

Organism: Homo sapiens
Source: DGIdb

Targets (39):
- FCGR1A (Fc gamma receptor Ia): NCI
- CEACAM7 (CEA cell adhesion molecule 7): NCI
- MAPK10 (mitogen-activated protein kinase 10): NCI
- DCN (decorin): NCI
- PMEL (premelanosome protein): NCI
- IRF2 (interferon regulatory factor 2): NCI
- NRAS (NRAS proto-oncogene, GTPase): NCI
- NT5E (5'-nucleotidase ecto): NCI
- ITGA11 (integrin subunit alpha 11): NCI
- MAPK14 (mitogen-activated protein kinase 14): NCI
- MUC16 (mucin 16, cell surface associated): NCI
- FCGR1CP (Fc gamma receptor Ic, pseudogene): NCI
- STAT3 (signal transducer and activator of transcription 3): PharmGKB
- KRT17 (keratin 17): NCI
- BCL2 (BCL2 apoptosis regulator): NCI, PharmGKB
- IGF2 (insulin like growth factor 2): NCI
- XDH (xanthine dehydrogenase): NCI
- MARCKSL1 (MARCKS like 1): NCI
- IL18 (interleukin 18): PharmGKB
- NFKBIL1 (NFKB inhibitor like 1): NCI
- VDR (vitamin D receptor): PharmGKB
- IFIT2 (interferon induced protein with tetratricopeptide repeats 2): NCI
- CYP1A1 (cytochrome P450 family 1 subfamily A member 1): NCI
- MGMT (O-6-methylguanine-DNA methyltransferase): NCI
- SLC29A1 (solute carrier family 29 member 1 (Augustine blood group)): NCI
- CCL8 (C-C motif chemokine ligand 8): NCI
- ICAM3 (intercellular adhesion molecule 3): NCI
- MUC2 (mucin 2, oligomeric mucus/gel-forming): NCI
- HLA-B (major histocompatibility complex, class I, B): NCI, PharmGKB
- KIR2DL3 (killer cell immunoglobulin like receptor, two Ig domains and long cytoplasmic tail 3): NCI
- NTRK3 (neurotrophic receptor tyrosine kinase 3): NCI
- COL1A2 (collagen type I alpha 2 chain): NCI
- MYOD1 (myogenic differentiation 1): NCI
- ICAM2 (intercellular adhesion molecule 2): NCI
- TYK2 (tyrosine kinase 2): NCI
- MYC (MYC proto-oncogene, bHLH transcription factor): NCI
- CTSG (cathepsin G): NCI
- IRF3 (interferon regulatory factor 3): NCI
- TH (tyrosine hydroxylase): NCI
